RNA polymerase II, core complex
Dictyostelium discoideum, Gene Ontology annotations

RNA polymerase II, one of three nuclear DNA-directed RNA polymerases found in all eukaryotes, is a multisubunit complex; typically it produces mRNAs, snoRNAs, and some of the snRNAs. Two large subunits comprise the most conserved portion including the catalytic site and share similarity with other eukaryotic and bacterial multisubunit RNA polymerases. The largest subunit of RNA polymerase II contains an essential carboxyl-terminal domain (CTD) composed of a variable number of heptapeptide repeats (YSPTSPS). The remainder of the complex is composed of smaller subunits (generally ten or more), some of which are also found in RNA polymerases I and III. Although the core is competent to mediate ribonucleic acid synthesis, it requires additional factors to select the appropriate template.

Identifier: GO:0005665
Synonyms: DNA-directed RNA polymerase II, core complex
Parent terms: is a nuclear DNA-directed RNA polymerase complex; part of RNA polymerase II, holoenzyme
Aspect: cellular component
Evidence codes: IBA biological aspect of ancestor; IEA electronic annotation; ISS sequence or structural similarity

Genes annotated directly (3):
- rpb11 (RNA polymerase II core subunit): part of, IEA; ISS; IBA
- rpb6 (RNA polymerase I core subunit): part of, IEA; IBA
- rpb7 (DNA-directed RNA polymerase II subunit 7): part of, IBA

Genes annotated directly: part of, ISS; IBA; IEA (4):
rpb10, rpb2, rpb5, rpb9

Genes annotated directly: part of, ISS; IBA (5):
- rpb1 (RNA polymerase II core subunit)
- rpb12 (RNA polymerase I core subunit)
- rpb3 (RNA polymerase II core subunit)
- rpb4 (DNA-directed RNA polymerase II subunit 4)
- rpb8 (RNA polymerase I core subunit)
